# prenylcysteine oxidase activity

Organism: Bos taurus
Source: Gene Ontology annotations
Aspect: molecular function
Evidence codes: IBA biological aspect of ancestor; IDA direct assay; IEA electronic annotation; ISS sequence or structural similarity

Catalysis of the reaction: S-prenyl-L-cysteine + O2 + H2O = a prenal + L-cysteine + H2O2.

Genes annotated directly (2):
- PCYOX1 (prenylcysteine oxidase 1): enables, IDA PMID:9287348; IEA; IBA
- PCYOX1L (prenylcysteine oxidase 1 like): enables, IEA; ISS; IBA

Identifier: GO:0001735
Parent terms: is a oxidoreductase activity, acting on a sulfur group of donors, oxygen as acceptor
Child terms with annotated genes: farnesylcysteine lyase activity (2)
